Transcription factor: TP53 (tumor protein p53) (part 4 of 6)
Species: Homo sapiens
Database: UniBind robust binding sites
Method: ChIP-seq peaks with a well-placed motif match, within 1000 bases of a transcription start site; from most of the collection's experiments

Genes with a site, most supported first, continued:
PIGY-DT, HERC3, TIGD2, CCSER1, EIF4E, METAP1, MTTP, TRMT10A, PPP3CA, PPP3CA-DT, ENSG00000286124, SLC39A8, CISD2, AC004053.1, PAPSS1, SEC24B, SEC24B-AS1, CASP6, LOC105377366, LINC02945, AP1AR, ENSG00000260526, SNORA24, METTL14, METTL14-DT,
ARLN, LINC01091, ANKRD50, PLK4, JADE1, ENSG00000288785, CLGN, INPP4B, SMARCA5, SLC10A7, ENSG00000288998, FHIP1A-DT, RN7SL446P, MIR4453HG, MIR4453, ARFIP1, TIGD4, ENSG00000288637, TMEM192, MSMO1, CBR4, ENSG00000251445, SAP30-DT, AC099343.2, IRF2,
ENSG00000271538, MIR3945HG, TLR3, CYP4V2, FLJ38576, AHRR, ENSG00000188002, SDHAP3, MED10, ENSG00000287031, CCT5, ATPSCKMT, MARCHF6, MARCHF6-DT, ROPN1L, ENSG00000250600, ENSG00000279450, DAP, DAP-DT, CTNND2, ENSG00000243538, MYO10, GUSBP1, MTMR12, TARS1,
ENSG00000249572, DNAJC21, SKP2, LMBRD2, NADK2, SLC1A3, CPLANE1, CPLANE1-AS1, LIFR, MIR3650, ENSG00000250629, AC114977.2, RPL37, OXCT1, ENSG00000248668, RIMOC1, GHR, ENSG00000286656, ENSG00000289206, ANXA2R-AS1, PAIP1, NNT, ENSG00000248092, EMB, PELO-AS1,
ARL15, ENSG00000288957, ENSG00000249069, ENSG00000240535, PLPP1, SLC38A9, GPBP1, ENSG00000289152, KIF2A, ENSG00000288643, IPO11, NLN, SGTB, TILRLS, CDK7, ENSG00000215006, AK6, RAD17, TAF9, OCLN, PTCD2, TNPO1, ENSG00000249085, FOXD1, FAM169A,
ENSG00000271714, IQGAP2, AGGF1, ENSG00000285000, ZBED3, ZBED3-AS1, HOMER1, FAM151B, FAM151B-DT, ZCCHC9, CKMT2-AS1, ATG10, RPS23, RASA1, MEF2C-AS2, MEF2C-AS1, ARRDC3-AS1, ARRDC3, NR2F1, FABP5P5, ERAP2, RGMB, CHD1, LOC100289230, FBXL17,
ENSG00000286503, FER, EPB41L4A-AS3, KCNN2, TRIM36, TMED7, TMED7-TICAM2, ATG12, AP3S1, COMMD10, ENSG00000271918, DTWD2, HSD17B4, SNCAIP-AS3, ENSG00000248752, LMNB1-DT, ZCCHC10, ENSG00000287054, ENSG00000280104, SKP1, PPP2CA, MIR3661, ENSG00000272772, AC005355.1, PCBD2,
ENSG00000279799, CATSPER3, PITX1, TGFBI, ENSG00000275646, AC106791.2, ENSG00000287067, PKD2L2, ENSG00000250159, FAM13B, ENSG00000246323, BRD8, ETF1, ENSG00000289155, HSPA9, ENSG00000280987, SNHG4, MZB1, DNAJC18, CXXC5, NRG2, CYSTM1, PFDN1, HBEGF, ANKHD1,
ANKHD1-DT, HARS2, HARS1, VTRNA1-1, ENSG00000292256, VTRNA1-2, TAF7, ENSG00000288095, PCDHGA12, HDAC3, NDFIP1, SPRY4, LINC01844, ARHGAP26, NR3C1, SH3RF2, GRXCR2, RBM27, RBM27-POU4F3, TCERG1, FBXO38, ENSG00000247199, NDST1, SMIM3, IRGM,
SLC36A1, MFAP3, FAM114A2, SAP30L, HAVCR2, MED7, SOX30, ENSG00000253798, ENSG00000290601, CLINT1, LINC01932, UBLCP1, ENSG00000288764, PTTG1, FGF18, NEURL1B, DUSP1, LOC105377730, ENSG00000289170, ENSG00000288737, SNORA74B, CREBRF, LINC01411, ENSG00000250256, KIAA1191,
NOP16, HIGD2A, CDHR2, MXD3, ENSG00000246334, FAM193B, ENSG00000272459, N4BP3, PHYKPL, CLK4, ZNF354A, ZNF354C, ENSG00000250999, SNORD96A, FOXQ1, MIR4645, NQO2, NQO2-AS1, SLC22A23, ENSG00000270504, TGILR, ENSG00000216657, AL138831.2, ENSG00000288904, PRP4K,
AL138831.1, ENSG00000260239, CDYL-AS1, F13A1, ENSG00000238221, BLOC1S5, BLOC1S5-TXNDC5, AL022724.2, GFOD1, ENSG00000237786, CD83, JARID2-AS1, ATXN1, ENSG00000229931, FAM8A1, ENSG00000286885, LNC-LBCS, ENSG00000227803, MBOAT1, E2F3, SOX4, AL512380.2, KIAA0319, LINC02828, RIPOR2,
CMAHP, CARMIL1, TRIM38, H4C1, H2AC4, ENSG00000291336, H3C6, H4C6, BTN3A2, HCG11, ENSG00000287966, H2AC11, H4C9, ENSG00000290032, AL021918.3, ENSG00000226314, ENSG00000225173, LINC01623, MAS1L, HCG18, ENSG00000270604, ABCF1, ENSG00000290047, C6orf136, DHX16,
RN7SL353P, ENSG00000237775, VARS2, TNF, VWA7, HSPA1A, HSPA1L, ENSG00000289637, NEU1, C2, ZBTB12, SKIC2, NELFE, WHR1, DXO, PPT2, PPT2-EGFL8, LOC100507547, ENSG00000285085, PSMB8-AS1, PSMB8, AL645941.3, HSD17B8, DAXX, BAK1,
LEMD2, FKBP5, MAPK14, STK38, MTCH1, MIR4462, ZFAND3-DT, ZFAND3, GLO1, KCNK5, KIF6, C6orf132, MRPS10, ATP6V0CP3, RPL7L1, GNMT, RRP36, TTBK1, DLK2, GTPBP2, MAD2L1BP, VEGFA, MYMX, ENSG00000164393, CENPQ,
MMUT, EFHC1, CILK1, FBXO9, LINC01564, LRRC1-DT, BEND6, KIAA1586, SCAT8, SMAP1, B3GAT2, LINC00472, CGAS, TMEM30A-DT, ENSG00000217488, UBE3D, SNORD50B, AKIRIN2, UBE2J1, ENSG00000226455, MAP3K7, MANEA, MANEA-DT, UFL1, ENSG00000233797,
SCML4, SEC63, ENSG00000272476, AFG1L, SMPD2, PPIL6, CDK19, GTF3C6, TUBE1, FAM229B, FRK, NT5DC1, LOC124901385, TSPYL1, GOPC, HINT3, PTPRK, L3MBTL3, SLC18B1, TCF21, TARID, HBS1L, LOC124901405, MTFR2, MAP3K5,
IFNGR1, ARFGEF3, LOC124900217, REPS1, ADGRG6, LTV1, UTRN, AL138916.1, ENSG00000289851, STXBP5-AS1, ZC3H12D, PPIL4, PCMT1, ULBP2, ULBP3, PPP1R14C, ZBTB2, FBXO5, AL080276.2, SNX9, SYTL3, FNDC1, WTAP, AGPAT4, ENSG00000261420,
RNASET2, CEP43, Z94721.1, ENSG00000272980, Z94721.3, WDR27, C6orf120, ENSG00000285733, FAM120B, PSMB1, TBP, AC147651.3, DNAAF5, PRKAR1B, AC073957.1, PSMG3, PSMG3-AS1, ELFN1, ELFN1-AS1, EIF3B, TTYH3, AMZ1, SDK1, AP5Z1, RNF216P1,
ENSG00000188365, AC093620.1, AC006483.2, SNORA80D, EIF2AK1, USP42, FAM220A, SMIM10L3, RAC1, C1GALT1, UMAD1, ENSG00000283549, ENSG00000271526, AC004160.1, AGR2, LOC101927609, ENSG00000283321, MACC1, GIRGL, ITGB8-AS1, SP4, ENSG00000290069, KLHL7, ENSG00000230658, FAM221A,
AC006026.3, OSBPL3, CBX3, HNRNPA2B1, HOXA5, HOXA-AS3, TRIL, FKBP14, KBTBD2, FKBP9, RP9, ENSG00000228015, HERPUD2, HERPUD2-AS1, EEPD1, ENSG00000188185, LINC01449, STK17A, ENSG00000224547, LINC03211, C7orf57, ABCA13, EGFR, ENSG00000223475, ERV3-1,
CCT6P1, LINC03006, CCT6A2P, CRCP, ENSG00000290090, TPST1, KCTD7, ENSG00000284461, ENSG00000289177, GTF2IRD1P1, SBDS, FZD9, ENSG00000225969, CLDN4, LIMK1, RFC2, GTF2IRD2B, CCL26, STYXL1, MDH2, HSPB1, SEMA3A, SEMA3D, DMTF1, DMTF1-AS1,
ADAM22, CDK14, LRRD1, GNG11, PON2, ENSG00000279067, SLC25A13, TECPR1, TRRAP, ZNF394, ZBED8L, TRIM4, COPS6, MIR4653, VGF, ENSG00000252824, ENSG00000290830, DPY19L2P2, KMT2E, ENSG00000239569, PUS7, BCAP29, AC004839.2, NRCAM, ENSG00000277583,
ENSG00000273571, KCND2, FAM3C, WASL, WASL-DT, SND1, ENSG00000240790, SMO, SSMEM1, LINC00513, PODXL, SLC35B4, BPGM, CREB3L2, CREB3L2-AS1, AC083880.1, PARP12, SLC37A3, BRAF, SSBP1, WEE2-AS1, GSTK1, TPK1, CNTNAP2, EZH2,
RNY3, ZNF783, AC073314.1, ZNF777, GIMAP6, SMARCD3, AC005486.1, RHEB, LINC01003, RBM33, RBM33-DT, AC009403.2, UBE3C, LOC105375610, LINC01022, MIR5707, NCAPG2, ESYT2, MCPH1, MCPH1-DT, ERI1, PPP1R3B, ENSG00000248538, MSRA, ENSG00000260093,
AC034111.2, ENSG00000253695, PINX1, FGF20, VPS37A, CNOT7, ASAH1, ENSG00000245281, DOK2, NKX3-1, MIR6876, BNIP3L, CCDC25, RNU6-1276P, AC025871.2, FZD3, INTS9, HMBOX1, ENSG00000285601, LINC00589, DCTN6, DCTN6-DT, GTF2E2, UBXN8, NRG1,
AC124067.2, ASH2L, FGFR1, LINC03042, IDO1, ENSG00000253133, KAT6A, AC103724.3, IKBKB, IKBKB-DT, POLB, SPIDR, MCM4, ENSG00000289275, SNTG1, PCMTD1, ENSG00000228801, LINC02984, LYPLA1, LYN, RPS20, SNORD54, ENSG00000253603, CHD7, CRH,
MYBL1, MCMDC2, CSPP1, COPS5, C8orf34, LACTB2, XKR9, ENSG00000285579, RDH10, RDH10-AS1, STAU2, UBE2W, ENSG00000258677, ENSG00000286113, GDAP1, AC103952.1, ZFHX4, PKIA, IL7, ENSG00000285744, HEY1, LOC124902076, TPD52, RPS5P5, ZBTB10,
FABP5, ENSG00000280193, CA2, ENSG00000253549, CPNE3, RMDN1, TMEM64, CIBAR1, CIBAR1-DT, TMEM67, PLEKHF2, UQCRB, UQCRB-AS1, MTERF3, PTDSS1, MTDH, AP002982.2, NIPAL2, RNF19A, ENSG00000202360, NACA4P, KLF10, LOC101927245, CTHRC1, ENSG00000253477,
LRP12, RPL17P32, EBAG9, EBAG9UORF, TRPS1, RNA5SP276, CCN3, DSCC1, DEPTOR, ENSG00000245330, DERL1, SACK1A-AS1, C8orf76, ENSG00000253227, TMEM65, MIR6844, MTSS1, LINC00964, LOC105375743, SQLE, SQLE-DT, TRIB1, CCAT2, KHDRBS3, PTK2,
ENSG00000253266, DENND3, AC134682.1, THEM6, LNCOC1, ZFP41, ENSG00000264668, GLI4, EEF1D, TIGD5, ZNF623, MIR4664, MIR661, SPATC1, GPAA1, SHARPIN, MAF1, MROH1, SLC52A2, ZFTRAF1, AC084125.1, C8orf82, ZNF16, C8orf33, LOC124902108,
CDC37L1, CDC37L1-DT, RCL1, JAK2, BRD10, MIR4665, UHRF2, AL354707.1, ENSG00000223672, NFIB-AS1, PSIP1, RRAGA, PLIN2, MLLT3, IFT74, IFT74-AS1, ACO1, RIGI, DNAJA1, CHMP5, BAG1, DCAF12, UBAP1, SIGMAR1, GALT,
ENSG00000258728, PIGO, PIGO-AS1, STOML2, RUSC2, SPAG8, ZCCHC7, LOC105376034, MIR4477A, ENSG00000228522, ZNF658, PABIR1, ENTREP1, KLF9, C9orf85, ENSG00000233933, ANXA1, OSTF1, PCSK5, GNAQ, TLE4, FRMD3, KIF27, HNRNPK, RMI1,
NAA35, CDK20, S1PR3, CKS2, ENSG00000285907, GADD45G, ZNF484, FGD3, AL161729.1, HABP4, CTSV, ANKS6, TEX10, ENSG00000233055, RNF20, PGAP4, NIPSNAP3A, FSD1L, TAL2, RAD23B, ENSG00000226825, ELP1, ABITRAM, EPB41L4B, PTPN3,
PALM2AKAP2, TXN, UGCG, SUSD1, SNX30, SNX30-DT, SLC31A2, HDHD3, ATP6V1G1, TMEM268, LOC107987014, PHF19, C5, RC3H2, MIR181A2HG, NR6A1, SCAI, SLC2A8, CDK9, MIR3960, MIR2861, PIP5KL1, DPM2, ZDHHC12, ENSG00000223478,
SH3GLB2, MIGA2, AL161785.2, IER5L, ENSG00000179082, GPR107, ENSG00000289226, ABL1, FIBCD1, ENSG00000285287, ENSG00000289000, AL358781.1, POMT1, PRRT1B, SETX, SLC2A6, BRD3, AL669970.2, CAMSAP1, ENSG00000238058, TMEM250, LOC107987142, CCDC187, DNLZ, RABL6,
SAPCD2, TUBB4B, EXD3, NOXA1, MT-TL1, MT-ND5, MT-TH, MT-TS2, MT-TL2, MT-ND6, MT-CYB, MT-TE, P2RY8, TMSB4X, LOC105373133, ENSG00000289959, LINC01203, AP1S2, CDKL5, PRRG1, ENSG00000250349, RPGR, AL592164.2, LINC03053, ATP6AP2,
USP9X, USP11, TBC1D25, PIM2, OTUD5, PRAF2, GPKOW, ENSG00000279422, USP27X-DT, USP27X, ENSG00000231593, GNL3L, SPIN4, YIPF6, ENSG00000289038, SNX12, OGT, CXCR3, ERCC6L, RPS4X, XIST, COX7B, ITM2A, Z83818.2, DIAPH2,
CSTF2, BTK, RPL36A, RPL36A-HNRNPH2, GLA, HNRNPH2, MORF4L2, ENSG00000231154, TSC22D3, PLS3, IL13RA1, SLC25A5, SLC25A5-AS1, STEEP1, SEPTIN6, RPL39, LOC107985694, ENSG00000282933, CUL4B, ENSG00000228450, HS6ST2, ZNF449, ZNF75D, MAP7D3, MTMR1,
CD99L2, VMA21, AF274853.1, ZNF185, BCAP31, L1CAM, HCFC1, TMEM187, G6PD, DDX3Y, ENSG00000225880, LINC01128, ENSG00000230021, ENSG00000272438, LINC02593, SAMD11, NOC2L, PLEKHN1, HES4, C1orf159, MIR429, AL390719.2, TNFRSF4, UBE2J2, ENSG00000230415,
MIR6726, MXRA8, CCNL2, MRPL20-AS1, LINC01770, SSU72, FNDC10, ENSG00000286989, MIB2, AL691432.2, CDK11A, ENSG00000227775, PEX10, HES5, AL139246.5, ENSG00000238164, AL590438.1, WRAP73, SMIM1, LRRC47, NPHP4, ICMT, GPR153, HES2, ESPN,
NOL9, TAS1R1, ZBTB48, PHF13, ENSG00000237436, ENSG00000270330, AL034417.4, MIR6728, RNA5SP40, SLC25A33, TMEM201, PIK3CD, PIK3CD-AS1, CORT, PEX14, TARDBP, MTOR-AS1, MTOR, UBIAD1, MAD2L2, C1orf167, PLOD1, MIR6729, RNU6-777P, AC254633.1,
TMEM51, TMEM51-AS1, FHAD1, AGMAT, DDI2, SLC25A34, ENSG00000237938, TMEM82, HSPB7, FAM131C, AL451042.1, CPLANE2, MST1L, PADI4, ALDH4A1, AKR7A3, CAPZB, HTR6, ENSG00000226664, DDOST, KIF17, SH2D5, AL663074.1, HP1BP3, LINC02596,
LINC00339, LINC01635, ENSG00000289694, MIR6127, HNRNPR, ASAP3, E2F2, RPL11, ELOA, PITHD1, ELOA-AS1, FUCA1, RCAN3, SRRM1, AL445648.1, CLIC4, RSRP1, AL031432.3, RHCE, MACO1, LDLRAP1, SELENON, AUNIP, AL033528.2, ENSG00000229786,
CATSPER4, SH3BGRL3, HMGN2, PIGV, SYTL1, MAP3K6, IFI6, STX12, AL020997.2, THEMIS2, XKR8, AL512288.1, MED18, ENSG00000231468, TRNAU1AP, AL360012.1, RNU11, GMEB1, MECR, LAPTM5, TINAGL1, ENSG00000229167, PEF1, ENSG00000235790, AC114488.3,
SPOCD1, IQCC, ENSG00000224066, EIF3I, TMEM234, MTMR9LP, LCK, AL109945.1, TSSK3, FAM229A, HPCA, TMEM54, ENSG00000278966, AK2, TRIM62, PHC2, ENSG00000233246, RNA5SP42, C1orf94, DLGAP3, TMEM35B, ENSG00000284773, NCDN, KIAA0319L, C1orf216,
AGO3, AL139286.2, ADPRS, MAP7D1, MNMIP1, AL596257.1, ZC3H12A, LITATS1, MEAF6, GNL2, AL513220.1, MYCBP, BMP8A, PABPC4, PPIE, ZMPSTE24, ENSG00000259943, ENSG00000231296, ENSG00000213172, ZNF684, RIMS3, ENSG00000272145, CITED4, ENSG00000233118, CTPS1,
RNA5SP45, EDN2, ENSG00000287587, GUCA2B, CCDC30, PPIH, YBX1, ENSG00000285728, TMEM269, ERMAP, SVBP, ENSG00000288955, SLC2A1, SLC2A1-DT, ELOVL1, ENSG00000288772, ARTN, B4GALT2, ENSG00000227163, DMAP1, ERI3, RNU6-369P, RNF220, KIF2C, TOE1,
MUTYH, TESK2, ENSG00000288208, AKR1A1, GPBP1L1, COX7BP4, LURAP1, RAD54L, FAAH, DMBX1, TMEM275, MKNK1, ATPAF1, CYP4B1, STIL, ENSG00000225762, FOXD2-AS1, ENSG00000226133, FAF1, EPS15, ZFYVE9, TUT4, COA7, ZYG11B, ECHDC2,
AL606760.2, LRP8, ENSG00000225675, AL357673.2, SSBP3, LINC02784, FAM151A, AC096536.2, USP24, PLPP3, PRKAA2, ENSG00000283445, JUN, ENSG00000290013, AC093424.1, C1orf87, PATJ, ENSG00000271200, FOXD3, FOXD3-AS1, ROR1, ROR1-AS1, ENSG00000234784, JAK1, ENSG00000288804,
AK4, ENSG00000290094, C1orf141, GNG12, GNG12-AS1, WLS, AL353771.1, ANKRD13C, ANKRD13C-DT, NEGR1, AL513166.1, LRRIQ3, FPGT, FPGT-TNNI3K, AC099786.1, ENSG00000224149, ACADM, ENSG00000230863, ENSG00000181227, RN7SL370P, MIGA1, RNA5SP21, DNAJB4, AC103591.3, IFI44,
LINC01361, ENSG00000271576, SPATA1, GNG5, CTBS, ENSG00000284882, LINC01555, SSX2IP, AC104169.1, SYDE2, AC092807.1, ODF2L, SH3GLB1, GBP5, AL596214.1, ZNF326, ENSG00000228175, LINC02788, CDC7, ENSG00000289483, RPAP2, GLMN, GFI1, DR1, ENSG00000223745,
ENSG00000224093, AL049796.1, GCLM, ARHGAP29, CNN3, TLCD4, DPYD, MIR2682, PLPPR5, PLPPR5-AS1, PALMD, SLC35A3, AC118553.1, ENSG00000283761, SLC71A1, ENSG00000288826, RNPC3, RNPC3-DT, LINC01676, NTNG1, EEIG2, SORT1, PSMA5, ATXN7L2, AMIGO1,
AMPD2, GNAT2, GSTM4, AL158847.1, ENSG00000228420, AHCYL1, LAMTOR5, LAMTOR5-AS1, CD53, LRIF1, AL360270.3, CHI3L2, AL390195.1, WDR77, ATP5PB, MRPL53P1, PPM1J, ENSG00000261595, TAFA3, LRIG2, LRIG2-DT, OLFML3, TRIM33, AMPD1, NRAS,
MAB21L3, ATP1A1-AS1, AL136376.1, MIR320B1, RNA5SP55, MAN1A2, RNU1-75P, HAO2, HAO2-IT1, ENSG00000187481, RNVU1-23, NBPF15, LINC01145, ENSG00000281571, POLR3C, RNF115, LIX1L-AS1, RBM8A, ENSG00000280778, ENSG00000289565, TXNIP, RNU1-151P, ENSG00000230832, CCT8P1, RNVU1-1,
RNVU1-2, MIR6077, PDE4DIP, NBPF9, FCGR1A, H2BC20P, H2AC19, ENSG00000290792, SF3B4, MTMR11, VPS45, ENSG00000285184, APH1A, C1orf54, CIART, ENSG00000289041, PRPF3, ADAMTSL4, ENSG00000289457, LOC107985203, ARNT, SETDB1, AL590133.1, AL592424.1, PIP5K1A,
RFX5, RFX5-AS1, RPS10P6, LINGO4, S100A11, FLG, LCEP1, IVL, LINC01527, RNU6-160P, S100A8, S100A6, S100A5, ILF2, NPR1, INTS3, CREB3L4, AL358472.3, HAX1, CKS1B, ENSG00000223452, THBS3, MTX1, ENTREP3, HCN3,
DAP3, YY1AP1, KHDC4, SSR2, LOC105371729, RAB25, PMF1, PMF1-BGLAP, TMEM79, AL139130.1, ENSG00000289593, IQGAP3, AL365181.4, BCAN, NES, AL590666.1, ISG20L2, ETV3L, ETV3, LINC01704, MNDA, FCER1A, DUSP23, SNHG28, LOC124904434,
PEA15, COPA, NCSTN, SLAMF6, AL121985.1, SLAMF7, ENSG00000275801, CD244, ARHGAP30, NECTIN4, KLHDC9, PFDN2, NIT1, DEDD, UFC1, B4GALT3, TOMM40L, MPZ, AL831711.1, ATF6, ATF6-DT, NOS1AP, PBX1, ALDH9A1, ENSG00000215838,
ENSG00000224358, UCK2, ENSG00000234142, GPA33, POU2F1, ENSG00000272205, CREG1, RCSD1, GPR161, TIPRL, TBX19, XCL1, ATP1B1, SLC19A2, Z99572.1, F5, SCYL3, KIFAP3, ENSG00000224896, ENSG00000226967, PRRX1, Z97200.1, VAMP4, C1orf105, SUCO,
FASLG, Z97198.1, KLHL20, ENSG00000270084, RABGAP1L-DT, KIAA0040, ENSG00000276563, C1orf220, ENSG00000273062, ENSG00000289432, AL160286.3, LHX4, ENSG00000235060, ZNF648, ENSG00000289573, ENSG00000228918, GLUL, ENSG00000270443, RNA5SP71, ENSG00000226570, RPS3AP8, COLGALT2, ENSG00000285847, ENSG00000286378, EDEM3,
RNF2, HMCN1, ENSG00000274702, AL691515.2, ENSG00000232212, LOC107985241, RO60, UCHL5, GLRX2, CDC73, ASPM, ZBTB41, ENSG00000290127, C1orf53, LOC124904478, PTPRC, ENSG00000236278, MIR181A1, MIR181B1, ENSG00000213045, KIF21B, AL358473.1, TMEM9, ENSG00000286600, LAD1,
AC119427.1, LMOD1, AL691482.3, ENSG00000232296, UBE2T, SYT2, CYB5R1, ADORA1, ENSG00000234775, ENSG00000288925, ZC3H11A, ZBED6, SOX13, AL592146.2, ENSG00000226330, PPP1R15B, ENSG00000288934, NFASC, AC096675.1, TMEM81, ELK4, RAB7B, IL10, ENSG00000271680, FCMR,
YOD1, PFKFB2, AL590138.1, AC092810.3, LAMB3, C1orf74, SLC30A1, NEK2, NEK2-DT, RPL23AP18, AC092803.2, BATF3, KCNK2, ESRRG, ENSG00000223375, LINC02869, SLC30A10, IARS2, XRCC6P3, MARK1, MTARC1, ENSG00000286231, BROX, AIDA, FAM177B,
NDUFB1P2, RNU6-1008P, ENSG00000286719, ENSG00000234476, AC092811.1, ENAH, ENSG00000289602, AC099066.1, SRP9, EPHX1, AL591895.1, SDE2, ENSG00000289341, H3-3A, LINC01703, MIXL1, PARP1, COQ8A, ENSG00000237193, ARF1, IBA57, CCSAP, AL160004.1, NUP133, ENSG00000223635,
COG2, CAPN9-AS1, LOC124904546, TTC13, ARV1, TRIM67, SPRTN, EXOC8, LINC01745, SLC35F3, LOC124904553, LINC01354, ENSG00000288760, AL160408.2, IRF2BP2, ENSG00000289377, ENSG00000286263, AL732292.2, RBM34, ENSG00000289114, RPL23AP23, TBCE, LOC124904559, GNG4, ENSG00000229291,
NID1, ENSG00000235371, GPR137B, AL359921.2, ACTN2, RGS7, LOC124904601, AL359764.2, KMO, OPN3, CHML, AL133390.1, EXO1, ENSG00000288723, AKT3, ADSS2, CATSPERE, AL451007.2, C1orf202, ENSG00000290683, OR3D1P, ENSG00000226191, ENSG00000289367, ZNF692, ZNF692-DT,
PGBD2, GTPBP4, AL359878.1, ADARB2, PITRM1-AS1, PITRM1, KLF6, ENSG00000288755, LOC124900291, ASB13, ENSG00000240180, FBH1, ANKRD16, PRKCQ, PRKCQ-AS1, LINC00707, LINC02642, ENSG00000230322, PROSER2, CAMK1D, CCDC3, ENSG00000203414, ENSG00000237540, MCM10, SEPHS1,
ENSG00000289585, CDNF, HSPA14, MSANTD7, DCLRE1C, RPP38, RPP38-DT, NMT2, C1QL3, AL353576.1, RSU1, LOC105376435, VIM, STAM, STAM-DT, PLXDC2, LOC124902388, MIR1915HG, MIR1915, ENSG00000223984, DNAJC1, ENSG00000279631, SPAG6, MSRB2, OTUD1,
AL512603.2, ENSG00000279029, ENSG00000289188, ENSG00000236894, LRRC37A6P, ENSG00000290843, MKX, RN7SKP132, AL355501.1, MPP7, ENSG00000282996, LINC02652, MTPAP, LOC105376478, ENSG00000289898, LOC105376479, LOC124906892, ARHGAP12, KIF5B, CCDC7, ENSG00000286409, ENSG00000233387, RN7SL398P, RPL37P18, ENSG00000283000,
ENSG00000271335, LINC00839, ZNF37BP, RET, SNORD3J, ZNF487, ZNF32, ENSG00000237590, AL137026.3, RASSF4, TMEM72-AS1, AL353801.3, MSMB, BMS1P1, ZNF488, MAPK8, ARHGAP22, WDFY4, HMGB1P50, TIMM23B-AGAP6, TIMM23B, PARG, PRKG1, CSTF2T, LOC105378305,
BICC1, AL592430.2, CABCOCO1, ENSG00000289834, RN7SL591P, AC067751.1, JMJD1C, REEP3, MRPL35P2, MYPN, RUFY2, ENSG00000221184, DDX50, DDX21, TSPAN15, MACROH2A2, SAR1A, EIF4EBP2, PALD1, LOC105378353, CDH23, LOC105378355, VSIR, MIR7152, ASCC1,
ANAPC16, MICU1, MCU, NUDT13, ECD, FAM149B1, RNU6-883P, AC073389.1, SYNPO2L, CAMK2G, AP3M1, KAT6B, DUSP13B, ZNF503-AS1, AC010997.3, ZNF503, ZNF503-AS2, ENSG00000272692, AC010997.5, LRMDA, KCNMA1, ZMIZ1-AS1, ZMIZ1, ENSG00000224886, DYDC2,
DYDC1, RNU6-441P, GHITM, AL603756.1, CERNA2, RGR, GRID1-AS2, GRID1, AL844892.2, ENSG00000271880, ENSG00000272734, AL136982.7, AL157893.2, ENSG00000234192, AL138767.1, PAPSS2, RNLS, ENSG00000289952, CH25H, ENSG00000280560, HTR7, ANKRD1, PPP1R3C, CPEB3, MARCHF5,
EXOC6, ENSG00000232805, MYOF, CEP55, ENSG00000234724, PLCE1-AS1, PDLIM1, ALDH18A1, PIK3AP1, LCOR, LOC112268065, RRP12, PGAM1, GOLGA7B, GOLGA7B-DT, CRTAC1, HPS1, HPS1-AS1, ENSG00000289758, GOT1, GOT1-DT, SLC25A28, ENSG00000260475, ENTPD7, AL133353.1,
ABCC2, CHUK, ENSG00000227492, ENSG00000231188, SEC31B, NDUFB8, ENSG00000255339, SLF2, AL138762.1, KAZALD1, KAZALD1-DT, FBXW4, AC010789.2, FGF8, NOLC1, PITX3, ENSG00000272933, ARL3, SFXN2, RPS15AP29, PCGF6, PDCD11, ATP5MK, CALHM2, AL121929.3,
STN1, SFR1, MIR4482, LINC01435, SMNDC1, DUSP5, BBIP1, ADRA2A, CCDC186, MIR2110, FHIP2A, ATRNL1, CCDC172, PNLIPRP2, ENO4, PDZD8, EMX2, RAB11FIP2, CASC2, ENSG00000289126, DENND10, SFXN4, PRDX3, GRK5, ENSG00000228485,
SEC23IP, PLPP4, HTRA1, C10orf120, FAM24B, C10orf88B, HMX3, HMX2, ENSG00000227586, ENSG00000232334, CHST15, OAT, LHPP, ABRAXAS2, AL157888.1, BCCIP, UROS, DHX32, FANK1, ADAM12, LINC00601, C10orf90, DOCK1, MKI67, EBF3,
AL450307.1, PPP2R2D, AL162274.1, ENSG00000235010, STK32C, PWWP2B, ENSG00000226900, INPP5A, ENSG00000232903, LINC01168, UTF1, VENTX, MIR202HG, MIR202, AL592071.1, ADAM8, ZNF511, ZNF511-PRAP1, ENSG00000254536, PGGHG, B4GALNT4, LRRC56, MIR210, MIR210HG, IRF7,
TALDO1, GATD1, GATD1-DT, CRACR2B, CD151, ENSG00000287935, IFITM10, AC068580.5, TNNT3, PHLDA2, SNORA54, AC131971.1, FAM86GP, LOC101927708, ENSG00000284639, ART5, TRIM21, ENSG00000291144, OR51F2, OR51H1, TRIM5, FHIP1B, CNGA4, ENSG00000270435, CAVIN3,
LOC101927825, DNHD1, TAF10, TPP1, AC091564.6, MRPL17, AC107884.2, PPFIBP2, CYB5R2, CASC23, RIC3, RIC3-DT, LMO1, STK33, ENSG00000255159, AKIP1, KRT8P41, TMEM41B, LOC101928008, ENSG00000254554, ADM, USP47, ENSG00000255400, MIR6124, AC009806.1,
TEAD1, AC013549.3, RASSF10, ENSG00000254670, ENSG00000255401, ENSG00000254791, ENSG00000240454, RRAS2, CALCB, MIR6073, AC124798.2, SAAL1, ENSG00000255254, SAA2, RNA5SP333, SAA2-SAA4, AC027544.2, NAV2-AS3, ENSG00000254453, ENSG00000254906, ENSG00000254816, ENSG00000171714, FANCF, SVIP, AC006299.1,
LUZP2, BBOX1-AS1, LGR4, LGR4-AS1, BDNF, PAX6, ENSG00000227160, CCDC73, PRRG4, KIAA1549L, ENSG00000254708, CAT, ELF5, ENSG00000289526, ENSG00000255443, SLC1A2-AS2, FJX1, TRIM44, ENSG00000279004, ENSG00000255563, ALKBH3, ENSG00000246250, ALKBH3-AS1, AC087521.3, EXT2,
ALX4, PRDM11, MIR7154, LINC02716, PEX16, ENSG00000289990, MDK, CHRM4, ENSG00000243802, MADD, SLC39A13, SLC39A13-AS1, PSMC3, AC090559.2, PTPMT1, AGBL2, NUP160, PTPRJ, TRIM51, OR5M1, CNOT12, AP000781.1, AP002893.1, SLC43A1, UBE2L6,
MIR130AHG, YPEL4, CTNND1, FAM111B, ENSG00000289635, ENSG00000254799, OSBP, ENSG00000255139, RN7SKP192, STX3, OR10V1, MRPL16, MS4A7, MS4A14, MS4A5, MS4A1, CCDC86, AP000777.2, TMEM109, TMEM109-DT, SLC15A3, LINC02954, TKFC, DDB1, TMEM216,
MYRF-AS1, MIR1908, RAB3IL1, RPS2P37, LINC02733, GANAB, SNORA57, CSKMT, ENSG00000255432, C11orf98, UBXN1, HNRNPUL2, HNRNPUL2-BSCL2, TTC9C, ZBTB3, TMEM179B, AP001160.3, SPINDOC, ENSG00000288852, FERMT3, TRPT1, NUDT22, KCNK4, CATSPERZ, RPS6KA4,
MIR1237, AP003774.1, LINC02724, RASGRP2, ARL2, ARL2-SNX15, ENSG00000270775, CAPN1-AS1, DPF2, TIGD3, ENSG00000289231, ENSG00000275948, AP000769.6, ZNRD2, ENSG00000260233, FAM89B, EHBP1L1, ENSG00000289339, MAP3K11, OVOL1-AS1, SNX32, EFEMP2, SART1, CST6, SF3B2,
CD248, AP001107.6, SLC29A2, NPAS4, PELI3, RCE1, LRFN4, MIR6860, ENSG00000179038, ANKRD13D, SSH3, CORO1B, TBX10, ACY3, FAM86C2P, ALDH3B1, MIR7113, MIR4691, TCIRG1, CHKA, ENSG00000255236, LRP5, AP003071.4, SMIM38, ENSG00000260877,
CCND1, SHANK2, KRTAP5-10, AP000867.5, ENSG00000248903, ENSG00000284625, ENSG00000214534, MIR3165, NUMA1, LRRC51, LRTOMT, LAMTOR1, INPPL1, ATG16L2, PLEKHB1, RAB6A, AP002770.1, C2CD3, PPME1, POLD3, MIR326, AP001922.6, UVRAG, ENSG00000255507, AP001189.5,
AP003680.1, RNU7-59P, AQP11, ALG8, KCTD21-AS1, USP35, KCTD21, GAB2, TENM4, PRCP, LOC124902727, TMEM126A, ENSG00000254699, LOC100289518, ME3, PRSS23, FZD4, FZD4-DT, TMEM135, NOX4, ENSG00000279696, GPR83, AP000943.1, ENSG00000255666, SRSF8,
ENDOD1, SESN3, ENSG00000245552, FAM76B, CEP57, AP000779.1, MAML2, CNTN5, CEP126, RPS6P17, WTAPP1, ENSG00000204403, CARD16, GUCY1A2, CWF19L2, METTL5P4, ACAT1, DDX10, ENSG00000289465, ENSG00000290078, FDX1, POU2AF3, TIMM8B, SDHD, ENSG00000255292,
IL18, BCO2, NCAM1, NCAM1-AS2, AP002840.1, RPS29P19, USP28, HTR3A, NNMT, ENSG00000256972, AP000465.1, ENSG00000256717, ENSG00000279771, APOA5, SIK3, AP000936.1, PAFAH1B2, ENSG00000254678, SIDT2, BACE1, AP000757.2, FXYD6-AS1, SMIM35, JAML, ATP5MG,
AP001267.1, ENSG00000285827, TMEM25, TTC36-AS1, ARCN1, PHLDB1, TREH, UPK2, ENSG00000289124, HINFP, NLRX1, DRC12, ENSG00000289553, NECTIN1-AS1, ENSG00000254854, LINC02744, OAF, TLCD5, RPS4XP12, SORL1-AS1, AP001977.1, CRTAM, MIR4493, SCN3B, AP001804.1,
ESAM-AS1, DCPS, TIRAP-AS1, LINC02098, ENSG00000289398, ETS1, MIR6090, NFRKB, PRDM10, ST14, ADAMTS15, NTM-AS3, ENSG00000279711, IGSF9B, LINC02730, LINC02684, WNT5B, MIR3649, ENSG00000256721, ENSG00000246627, ENSG00000256902, ENSG00000256030, ENSG00000236908, PARP11, ENSG00000242444,
CCND2, ENSG00000285901, DYRK4, ENSG00000272921, NTF3, TNFRSF1A, ENSG00000276718, ENSG00000269968, IFFO1, CHD4, ENSG00000285238, ACRBP, PTMS, LAG3, CD4, USP5, RPL13P5, DSTNP2, ENO2, PTPN6, MIR200C, MIR200CHG, C1S, C1RL, C1RL-AS1,
CLSTN3, AC018653.3, LOC100419928, C3AR1, AC092745.4, ENSG00000256004, ENSG00000256661, A2ML1, M6PR, LINC00612, A2M-AS1, ENSG00000291254, ENSG00000214826, LOC374443, KLRB1, CLEC2D, CLEC2B, KLRK1-AS1, KLRC1, YBX3, DUSP16, AC008115.1, RPL13AP20, HEBP1, HTR7P1,
AC023790.2, GRIN2B, H2AJ, ENSG00000289909, PSMC1P8, PIK3C2G, PDE3A, ENSG00000256879, RECQL, GOLT1B, ABCC9, ST8SIA1, SOX5-AS1, ENSG00000278969, DNAI7, ETFRF1, FAM133GP, SSPN, INTS13, FGFR1OP2, ENSG00000247903, MED21, STK38L, ENSG00000290042, KLHL42,
MANSC4, AC009511.2, PTHLH, ENSG00000255951, DDX11, DDX11-AS1, ENSG00000291251, ENSG00000256987, RESF1, ENSG00000255760, ENSG00000257094, BICD1, BICD1-AS1, YARS2, AC087588.3, ALG10, LINC02406, SLC2A13, PPHLN1, ZCRB1, ENSG00000273015, STBD1P1, AC004466.2, VDR, AC121338.2,
SENP1, PFKM, CCDC184, ENSG00000197376, ADCY6, ADCY6-DT, CACNB3, DDX23, RND1, RNU6-600P, DRC2, RPL32P27, ARF3, ENSG00000272822, PRKAG1, LMBR1L, TUBA1A, PRPH, C1QL4, DNAJC22, MCRS1, FMNL3, ENSG00000257570, NCKAP5L, BCDIN3D-AS1,
BCDIN3D, ASIC1, COX14, AC074032.1, CERS5, ENSG00000257531, SLC11A2, TFCP2, SLC4A8, GALNT6, ACVR1B, KRT7, ENSG00000257830, KRT75, KRT5, EIF4B, ITGB7, ESPL1, HOXC8, HOXC4, ENSG00000273046, COPZ1, ENSG00000289854, ITGA5, NEUROD4,
OR9R1P, OR10P1, RDH5, ORMDL2, SARNP, PYM1, IKZF4, RPL41, ESYT1, AC034102.6, RNF41, IL23A, RNU7-40P, STAT2, ENSG00000274823, SNORD59A, HSD17B6, PRIM1, SDR9C7, NAB2, NXPH4, SHMT2, AC137834.2, R3HDM2, R3HDM2-DT,
INHBE, LOC128125814, DTX3, B4GALNT1, TSPAN31, CDK4, METTL1, EEF1AKMT3, ENSG00000257921, TSFM, ENSG00000257288, PPM1H, AVPR1A, ENSG00000279444, TBK1, AC026124.2, IRAK3, DYRK2, SAXO6, ENSG00000251301, CPM, LYZ, CCT2, MIR3913-1, MIR3913-2,
LGR5, FAABTP, AC011601.1, AC090109.1, ATXN7L3B, AC025257.1, KCNC2, PHLDA1-AS1, RTN4IP1P1, ENSG00000257526, CSRP2, AC124784.1, ENSG00000257191, PAWR, MIR618, RNU6-977P, SLC6A15, LRRIQ1, TSPAN19, ALX1, ENSG00000258815, AC024941.1, AC010201.1, GALNT4, ENSG00000270344,
LOC124903074, ENSG00000288102, LUM, LINC02823, LINC01619, PLEKHG7, LOC105369908, AC138123.1, ENSG00000257512, AC073655.2, CEP83, CEP83-DT, TMCC3, METAP2, PGAM1P5, AMDHD1, CCDC38, ELK3, AC007513.1, NEDD1, AC007656.2, ENSG00000257920, LINC02453, ANKS1B, BLTP3B-DT,
CHPT1, AC010205.1, NUP37, PARPBP, ENSG00000257254, PAH, LINC02401, NT5DC3, ENSG00000257327, NFYB, AC089983.2, TXNRD1, CHST11, ENSG00000289557, WASHC4, C12orf75, AC079174.1, CKAP4, TCP11L2, TMEM263-DT, AC078929.1, ABTB3, PRDM4, FICD, LINC01498,
TMEM119, ENSG00000257221, MIR4496, CORO1C, SSH1, SVOP, ENSG00000279630, GIT2, ENSG00000286220, ENSG00000290863, ATP2A2, ENSG00000289311, ANAPC7, PPTC7, HVCN1, PHETA1, LINC02356, SH2B3, ATXN2, ATXN2-AS, ALDH2, NAA25, HECTD4, OAS3, AC079384.2,
MIR4472-2, AC125603.1, FBXO21, VSIG10, TAOK3, LINC02439, LOC105370024, HSPB8, BICDL1, AC004263.2, PLA2G1B, COX6A1, ENSG00000111780, NRAV, RNF10, LOC128071547, ENSG00000213137, SPPL3, ENSG00000286493, LOC124903037, ENSG00000286586, LINC01089, CFAP251, MLXIP, DIABLO,
CLIP1, HCAR2, HCAR3, AC027290.1, ENSG00000280381, CDK2AP1, SBNO1, MIR8072, KMT5A, RILPL2, TMED2, ENSG00000247373, GTF2H3, EIF2B1, ATP6V0A2, DNAH10, ZNF664, LOC105370047, ENSG00000279087, ENSG00000256292, ENSG00000279500, AC130404.1, STX2, ENSG00000256151, AC140118.2,
AC073578.2, ENSG00000279455, ENSG00000255933, ENSG00000279283, PUS1, ENSG00000255992, EP400, ENSG00000279640, AC138466.1, LINC02361, ENSG00000279113, ENSG00000280287, PGAM5, GOLGA3, CHFR, ENSG00000236617, ENSG00000121388, PSPC1, ST6GALNAC4P1, ENSG00000260131, IL17D, AL161772.1, ZDHHC20, LINC00540, MIPEP,
PCOTH, ENSG00000273167, MIR2276, AL391560.2, CDK8, ENSG00000218198, USP12, ENSG00000230641, MTIF3, ENSG00000289827, PAN3, ENSG00000261485, POMP, ENSG00000289569, AL354674.1, LINC00365, KATNAL1, ENSG00000225039, UBE2L5, AL353648.1, ENSG00000213411, ENSG00000232489, ALOX5AP, B3GLCT, ANKRD26P4
